mastocytosis
Rattus norvegicus, Alliance of Genome Resources disease annotations

A heterogenous group of disorders characterized by the abnormal increase of MAST CELLS in only the skin (MASTOCYTOSIS, CUTANEOUS), in extracutaneous tissues involving multiple organs (MASTOCYTOSIS, SYSTEMIC), or in solid tumors (MASTOCYTOMA).

Identifier: DOID:350
Synonyms: Mast Cell Disease; Mast-Cell Diseases; mast cell hyperplasia; Mastocytoses
Parent terms: is a skin disease; is a Connective Tissue Neoplasms; is a leukocyte disease
Child terms with annotated genes: systemic mastocytosis (1)
Evidence codes: IEA electronic annotation

Associated genes (3):
- Il13 (interleukin 13): implicated via orthology, IEA based on IL13 (Hsa)
- Il5ra (interleukin 5 receptor subunit alpha): marker via orthology, IEA based on IL5RA (Hsa)
- Kit (KIT proto-oncogene receptor tyrosine kinase): implicated via orthology, IEA based on KIT (Hsa), Kit (Mmu) | marker via orthology, IEA based on KIT (Hsa)

Further genes annotated to more specific terms (1):
- Asxl1 (ASXL transcriptional regulator 1)
